mitochondrial ribosomal large subunit rRNA binding
Drosophila melanogaster, Gene Ontology annotations

Binding to a mitochondrial large ribosomal subunit RNA (LSU rRNA).

Identifier: GO:1990400
Synonyms: mitochondrial LSU rRNA binding
Parent terms: is a large ribosomal subunit rRNA binding
Aspect: molecular function
Evidence codes: ISS sequence or structural similarity

Genes annotated directly (1):
- l(2)10685 (lethal (2) 10685): enables, ISS (has input mt:lrRNA; part of mitochondrial large ribosomal subunit assembly)
